Organism: Candida dubliniensis CD36
Source: Gene Ontology annotations
Aspect: molecular function
Evidence codes: ISM sequence model

Genes annotated directly (2):
- tW(CCA)1: enables, ISM PMID:9023104
- tW(CCA)2: enables, ISM PMID:9023104

GO term: UGG codon-amino acid adaptor activity
A triplet codon-amino acid adaptor activity that recognizes a UGG codon.
Identifier: GO:0033416
Synonyms: TGG codon-amino acid adaptor activity
Parent terms: is a triplet codon-amino acid adaptor activity
